Organism: Homo sapiens
Source: Enrichr library CellMarker Augmented 2021
Set type: marker genes of a cell type
Resource: http://biocc.hrbmu.edu.cn/CellMarker/

Genes (93):
- PSMB1 (proteasome 20S subunit beta 1)
- MRTO4 (MRT4 homolog, ribosome maturation factor)
- NDUFB3 (NADH:ubiquinone oxidoreductase subunit B3)
- ABRACL (ABRA C-terminal like)
- COX5A (cytochrome c oxidase subunit 5A)
- VDAC2 (voltage dependent anion channel 2)
- PDCL3 (phosducin like 3)
- PSMA3 (proteasome 20S subunit alpha 3)
- PSMA6 (proteasome 20S subunit alpha 6)
- RAB38 (RAB38, member RAS oncogene family)
- NDUFS4 (NADH:ubiquinone oxidoreductase subunit S4)
- SNRPF (small nuclear ribonucleoprotein polypeptide F)
- ENY2 (ENY2 transcription and export complex 2 subunit)
- HSPE1 (heat shock protein family E (Hsp10) member 1)
- NDUFAF2 (NADH:ubiquinone oxidoreductase complex assembly factor 2)
- PFDN1 (prefoldin subunit 1)
- PRDX1 (peroxiredoxin 1)
- TXN (thioredoxin)
- ECHDC1 (ethylmalonyl-CoA decarboxylase 1)
- MTX2 (metaxin 2)
- UCHL3 (ubiquitin C-terminal hydrolase L3)
- PLTP (phospholipid transfer protein)
- AP3S1 (adaptor related protein complex 3 subunit sigma 1)
- NUDT15 (nudix hydrolase 15)
- RALA (RAS like proto-oncogene A)
- PALD1 (phosphatase domain containing paladin 1)
- EEF1B2 (eukaryotic translation elongation factor 1 beta 2)
- SF3B6 (splicing factor 3b subunit 6)
- BCCIP (BRCA2 and CDKN1A interacting protein)
- TMA7 (translation machinery associated 7 homolog)
- MPHOSPH6 (M-phase phosphoprotein 6)
- ZNF22 (zinc finger protein 22)
- TOMM22 (translocase of outer mitochondrial membrane 22)
- FABP5 (fatty acid binding protein 5)
- MRPL15 (mitochondrial ribosomal protein L15)
- POLR2K (RNA polymerase II, I and III subunit K)
- SNRPD2 (small nuclear ribonucleoprotein D2 polypeptide)
- TXNDC17 (thioredoxin domain containing 17)
- PSMD14 (proteasome 26S subunit, non-ATPase 14)
- MRPL47 (mitochondrial ribosomal protein L47)
- SLIRP (SRA stem-loop interacting RNA binding protein)
- GSTP1 (glutathione S-transferase pi 1)
- NDUFAB1 (NADH:ubiquinone oxidoreductase subunit AB1)
- GTF2F2 (general transcription factor IIF subunit 2)
- PDCD5 (programmed cell death 5)
- SNRPB2 (small nuclear ribonucleoprotein polypeptide B2)
- GGCT (gamma-glutamylcyclotransferase)
- PSMA4 (proteasome 20S subunit alpha 4)
- DYNLL1 (dynein light chain LC8-type 1)
- VDAC1 (voltage dependent anion channel 1)
- MRPL51 (mitochondrial ribosomal protein L51)
- MRPL1 (mitochondrial ribosomal protein L1)
- MRPL13 (mitochondrial ribosomal protein L13)
- NMB (neuromedin B)
- UBE2N (ubiquitin conjugating enzyme E2 N)
- COX7C (cytochrome c oxidase subunit 7C)
- UQCRH (ubiquinol-cytochrome c reductase hinge protein)
- ATP1B3 (ATPase Na+/K+ transporting subunit beta 3)
- RSL24D1 (ribosomal L24 domain containing 1)
- TOMM5 (translocase of outer mitochondrial membrane 5)
- CYCS (cytochrome c, somatic)
- CSTB (cystatin B)
- NFU1 (NFU1 iron-sulfur cluster scaffold)
- NIFK (nucleolar protein interacting with the FHA domain of MKI67)
- PBDC1 (polysaccharide biosynthesis domain containing 1)
- SSB (small RNA binding exonuclease protection factor La)
- DBI (diazepam binding inhibitor, acyl-CoA binding protein)
- PTMA (prothymosin alpha)
- COX16 (cytochrome c oxidase assembly factor COX16)
- POMP (proteasome maturation protein)
- FABP5P7 (fatty acid binding protein 5 pseudogene 7)
- SNRPD1 (small nuclear ribonucleoprotein D1 polypeptide)
- GLRX3 (glutaredoxin 3)
- SARNP (SAP domain containing ribonucleoprotein)
- PSMC1 (proteasome 26S subunit, ATPase 1)
- PSMA2 (proteasome 20S subunit alpha 2)
- PSMD1 (proteasome 26S subunit, non-ATPase 1)
- CENPW (centromere protein W)
- METAP2 (methionyl aminopeptidase 2)
- SNRPG (small nuclear ribonucleoprotein polypeptide G)
- FABP5P1 (fatty acid binding protein 5 pseudogene 1)
- RTCB (RNA 2',3'-cyclic phosphate and 5'-OH ligase)
- COX7A2 (cytochrome c oxidase subunit 7A2)
- NDUFS5 (NADH:ubiquinone oxidoreductase subunit S5)
- METTL5 (methyltransferase 5, N6-adenosine)
- IER3IP1 (immediate early response 3 interacting protein 1)
- RAN (RAN, member RAS oncogene family)
- BTG3 (BTG anti-proliferation factor 3)
- MDH1 (malate dehydrogenase 1)
- AK6 (adenylate kinase 6)
- TIMM8B (translocase of inner mitochondrial membrane 8 homolog B)
- PLAU (plasminogen activator, urokinase)
- FABP4 (fatty acid binding protein 4)

Gene list: Epidermal Transit Amplifying cell:Foreskin
